AB-1010
Homo sapiens, DSigDB

Evidence: kinase inhibitor profiling, Kinome Scan panel

Targets (20):
- LCK (LCK proto-oncogene, Src family tyrosine kinase): Kd 31.0 nM
- PDGFRA (platelet derived growth factor receptor alpha): Kd 25.0 nM
- YES1 (YES proto-oncogene 1, Src family tyrosine kinase): Kd 570.0 nM
- DDR2 (discoidin domain receptor tyrosine kinase 2): Kd 26.0 nM
- ABL1 (ABL proto-oncogene 1, non-receptor tyrosine kinase): Kd 25.0 nM; Kd 140.0 nM; Kd 8.0 nM; Kd 110.0 nM
- PIM3 (Pim-3 proto-oncogene, serine/threonine kinase): Kd 720.0 nM
- FGR (FGR proto-oncogene, Src family tyrosine kinase): Kd 640.0 nM
- DDR1 (discoidin domain receptor tyrosine kinase 1): Kd 8.7 nM
- ABL2 (ABL proto-oncogene 2, non-receptor tyrosine kinase): Kd 110.0 nM
- BLK (BLK proto-oncogene, Src family tyrosine kinase): Kd 150.0 nM
- SRC (SRC proto-oncogene, non-receptor tyrosine kinase): Kd 900.0 nM
- CSF1R (colony stimulating factor 1 receptor): Kd 7.6 nM
- HCK (HCK proto-oncogene, Src family tyrosine kinase): Kd 690.0 nM
- FYN (FYN proto-oncogene, Src family tyrosine kinase): Kd 140.0 nM
- KIT (KIT proto-oncogene, receptor tyrosine kinase): Kd 7.9 nM; Kd 12.0 nM; Kd 5.8 nM; Kd 8.1 nM
- MAP3K20 (mitogen-activated protein kinase kinase kinase 20): Kd 770.0 nM
- PDGFRB (platelet derived growth factor receptor beta): Kd 8.4 nM
- LYN (LYN proto-oncogene, Src family tyrosine kinase): Kd 61.0 nM
- EGFR (epidermal growth factor receptor): Kd 800.0 nM
- FRK (fyn related Src family tyrosine kinase): Kd 87.0 nM
